Organism: Drosophila melanogaster
Source: FlyEnrichr library GO Biological Process GeneRIF
Set type: genes linked to the term through PubMed papers that mention both

Genes (10):
- ppk (pickpocket)
- Gr66a (Gustatory receptor 66a)
- SPR (Sex peptide receptor)
- Mip (Myoinhibiting peptide precursor)
- Rel (Relish)
- 192347
- Ir41a (Ionotropic receptor 41a)
- Ir76b (Ionotropic receptor 76b)
- Tg (Transglutaminase)
- Sh (Shaker)

Set: polyamine biosynthetic process (GO:0006596)
